microRNA set: alpha-amino acid metabolic process
Species: Mus musculus
Database: miEAA, miRPathDB GO Biological process mature

microRNAs (2):
mmu-miR-653-5p, mmu-miR-3062-5p
